protein depolymerization (GO:0051261)
Mus musculus, miEAA, GO Annotations indirect mature

microRNAs (4):
mmu-miR-125b-5p, mmu-miR-329-3p, mmu-miR-362-3p, mmu-miR-466i-3p
